Organism: Homo sapiens
Source: Harmonizome dataset GeneRIF Biological Term Annotations
Set type: biological term
Association: gene-biological term associations from literature-supported statements describing functions of genes
Measurement: association by literature curation

Genes (10):
- HLA-DQB1 (major histocompatibility complex, class II, DQ beta 1)
- MMP9 (matrix metallopeptidase 9)
- CDX2 (caudal type homeobox 2)
- MMP2 (matrix metallopeptidase 2)
- IL6 (interleukin 6)
- ZIC5 (Zic family zinc finger 5)
- HLA-DRB1 (major histocompatibility complex, class II, DR beta 1)
- ZIC2 (Zic family zinc finger 2)
- NPPB (natriuretic peptide B)
- ICAM1 (intercellular adhesion molecule 1)

Gene set: narrowing
